MAD2L1BP (Homo sapiens): relations recorded in curated interaction databases

MAD2L1BP interacts with ANAPC4 (BioGRID) [PMID 32152539]; API5 (BioGRID) [PMID 35831314]; BUB1B (IntAct/DIP/BioGRID) [PMID 21300909, 22100920, 22566641, 29973720]; BUB3 (IntAct) [PMID 29973720]; C15orf39 (BioGRID) [PMID 33961781]; C1orf52 (BioGRID) [PMID 33961781]; CCNB1 (BioGRID) [PMID 33961781]; CDC20 (IntAct/BioGRID) [PMID 22100920, 22566641, 23007648, 25306918, 25482201, 26912231 and 5 more]; CDC27 (BioGRID) [PMID 22100920]; CEP126 (IntAct/BioGRID/HPRD) [PMID 16169070]; CTSA (BioGRID) [PMID 33961781]; CWC27 (BioGRID) [PMID 35831314]; DHX40 (BioGRID) [PMID 22939629]; DNMBP (BioGRID) [PMID 33961781]; EEF1A1 (IntAct/BioGRID/HPRD) [PMID 16169070]; EPM2AIP1 (BioGRID) [PMID 33961781]; FNDC8 (IntAct/BioGRID) [PMID 32296183, 33961781]; GLB1 (BioGRID) [PMID 33961781]; H2AC18 (BioGRID) [PMID 33961781]; H2AC19 (BioGRID) [PMID 33961781]; HOMEZ (IntAct/BioGRID) [PMID 25416956, 32296183]; IGSF21 (IntAct/BioGRID) [PMID 16169070]; INPP5K (IntAct/BioGRID) [PMID 25416956, 28514442, 29892012, 32296183, 33961781]; KAT5 (IntAct/BioGRID/HPRD) [PMID 16169070]; KCTD18 (BioGRID) [PMID 33961781].
MAD2L1BP interacts with KIF20A (BioGRID) [PMID 33961781]; KRT15 (IntAct/BioGRID/HPRD) [PMID 16189514]; LBR (IntAct/BioGRID) [PMID 28514442, 33961781]; LRIF1 (BioGRID/HPRD) [PMID 16169070]; MAD1L1 (IntAct/BioGRID) [PMID 21772247, 22100920, 33961781]; MAD2L1 (BIND/IntAct/BioGRID/HPRD) [PMID 12456649, 16525508, 18022368, 21666598, 21772247, 22100920 and 8 more]; MAD2L2 (BioGRID) [PMID 30111544]; NAGA (BioGRID) [PMID 33961781]; NDUFS6 (BioGRID) [PMID 33961781]; NMI (IntAct/BioGRID) [PMID 25416956]; NTF3 (IntAct/BioGRID) [PMID 26186194, 28514442]; PDXDC1 (BioGRID) [PMID 35831314]; PEX5 (BioGRID) [PMID 33961781]; PHF8 (BioGRID) [PMID 33961781]; PLK1 (BioGRID) [PMID 31118282]; POLR1B (BioGRID) [PMID 33961781]; PRKAR2B (BioGRID) [PMID 33961781]; PTN (IntAct/BioGRID/HPRD) [PMID 16169070]; PTPN22 (BioGRID) [PMID 27432908]; PTPRO (BioGRID) [PMID 27432908]; PTPRR (BioGRID) [PMID 27432908]; PYM1 (IntAct/BioGRID) [PMID 28514442, 33961781]; RFESD (BioGRID) [PMID 33961781]; RIF1 (IntAct) [PMID 16169070]; RIT1 (IntAct/BioGRID) [PMID 28514442, 33961781].
MAD2L1BP interacts with SEPTIN11 (BioGRID) [PMID 22939629]; SETDB1 (IntAct/BioGRID/HPRD) [PMID 16169070]; SGO2 (IntAct) [PMID 21666598]; SLC26A4 (BioGRID) [PMID 33961781]; SLCO2B1 (HPRD) [PMID 16169070]; TOR1AIP1 (IntAct/BioGRID) [PMID 28514442, 33961781]; TP53 (IntAct/BioGRID/HPRD) [PMID 16169070]; TRIP13 (IntAct/BioGRID/HPRD) [PMID 11591653, 16169070, 16189514, 19060904, 26324890, 29973720 and 2 more]; TSC22D4 (IntAct/BioGRID) [PMID 26186194, 28514442, 33961781]; ZBTB14 (IntAct/BioGRID) [PMID 25416956, 32296183]; ZNF202 (IntAct/BioGRID) [PMID 32296183]; ZSCAN29 (IntAct/BioGRID) [PMID 28514442, 33961781].